Set: RAS/RAF/MAPK Signaling Activation by Blocking of Tumor Suppressors
Species: Homo sapiens
Database: Enrichr library Elsevier Pathway Collection
Set type: genes taking part in a curated pathway
Resource: http://www.transgene.ru/disease-pathways/

Genes (41):
RAC1, RAF1, RASSF5, MAPK10, CASP9, MAP2K7, MAP2K2, RASSF4, PAK1, FOS, TIAM1, KRAS, MAP2K1, RASSF3, ELK1, RASSF10, PDPK1, NRAS, RASSF7, NF2, BRAF, RASSF2, MAP3K11, MAPK8, MYC,
MAPK9, MAPK3, RASSF1, MAPK1, MAPK14, AKT1, RALBP1, RALA, HRAS, MAP3K1, MAP2K4, RALGDS, TP53, RASSF6, JUN, NF1
